cytoprotective
Homo sapiens, Harmonizome dataset GeneRIF Biological Term Annotations

Set type: biological term
Association: gene-biological term associations from literature-supported statements describing functions of genes
Measurement: association by literature curation

Genes (119):
APPL2, PML, F2RL2, BSG, PLG, MAF, TXN, HSPB1, RELA, GSK3B, PIK3CA, MTRNR2L9, DMBT1, ATF3, ATM, MTRNR2L2, PROC, ADRB2, PRKCA, AGTR1, HYOU1, MTRNR2L1, NRG1, IL11, BIRC5,
IGF2, AGTR2, SGK1, MTRNR2L3, FEZ1, AREG, MIR155, HSPA1A, ERLIN2, BLVRA, BAK1, APPL1, BAX, F2R, AVEN, CDK1, SLC28A1, PECAM1, RALA, PROCR, HSPA9, PPARG, TFF2, MDK, AKT1,
MAPK1, BCL2, MTRNR2L7, GCG, PRKCE, NPPB, DVL2, NFE2L2, PRKN, MAPK3, ARRB1, HSPA5, DRD2, LCN2, RCAN1, MTRNR2L6, CD55, MTRNR2L5, PPARD, NFKB1, MTRNR2L8, HMOX1, NOS2, CDK5, GRN,
NQO1, PPARGC1A, MYC, SQSTM1, TP53, NOX4, SUMO1, RICTOR, SLC9A1, PIK3CG, PINK1, IKBKG, SLC25A31, CHRM3, PRPF19, MAPK14, MAP3K5, IL13, UVRAG, VEGFA, SRC, SESN2, JAK2, CRYAA, TYMP,
KEAP1, MTRNR2L10, BIK, SIGMAR1, MFN1, MFN2, POMC, TNF, THBD, CRYAB, BBC3, XIAP, EGR1, CTSD, MTRNR2L4, IL6, TNFSF10, SNCA, AIFM1
